# V$SRY 01

Organism: Homo sapiens
Source: Enrichr library Genome Browser PWMs
Set type: genes with a predicted binding motif of a transcription factor near the promoter
Resource: http://hgdownload.cse.ucsc.edu/goldenPath/hg18/database/

Genes (235):
MACO1, STMN1, RBM8A, FLJ37266, ING4, SPON1, PNLIPRP2, PNPLA2, LOC253827, FAM107B, ELF5, SH3GLB1, LTAP1, SLC38A4, MXI1, MPZL2, NTS, HLX, SSB1, ABLIM1, CKAP4, CADM1, DDIT4, CPEB3, F11R,
PAX6, CLEC12B, ZBTB37, TPH2, NAV3, CREBL2, RPUSD4, CDK17, MED8, CCN1, SORT1, GGPS1, HMGN2, PLXDC2, CACNA1E, ESRRG, SP1, LBX1, KIAA1747, GNL2, CLEC1B, CLC, PDZRN4, METTL18, PCF11,
LOC91614, ATP2A2, NBL1, TM9SF3, VDR, DHRS3, FIRRM, LHX9, MARCHF5, TEAD1, HOXC6, KIRREL1, CTSK, KMT2A, YBX1, LOC148898, USP44, LGI1, TAL1, NOS1AP, HOXC8, LOC221091, C1orf21, ZBTB18, ATXN7L2,
LINC01465, SOX6, CDKN1C, PRRX1, SESN2, CLSTN1, CRTC2, DUSP6, ST8SIA1, DLG2, EMX2, CA14, NMNAT2, MPZ, EFNA1, LOC144097, YPEL4, WBP1L, LDB1, PALMD, ZNF362, ENTPD1, ANK3, JAML, GLB1L3,
DPYSL4, RAB6A, HTR3B, ATF7, TRIM8, LEMD1, S1PR1, EIF4G2, KCNQ1DN, ATP1A4, ANKS1B, MAML2, RFX4, TNKS2, FKBP2, FAM53B, NCAM1, LALBA, EGR2, LOC149469, B3GALT2, HOXC4, ARID4B, TCP11L2, PDCD4,
PRG1, CDKN2C, MGC3047, CSAD, HABP2, PEPP2, ZNF436, SMP1, PIK3CD, PDE6C, CTTNBP2NL, CSDE1, CHS1, SOX5, SEMA4G, SGIP1, ATF7IP, ZZZ3, CCDC89, BARHL2, PLXNA2, SORBS1, BCL9, SORL1, TBX5,
RALGPS2, GRK5, PAMR1, LOC284723, TDRD5, MORN4, AKR1E2, FLJ11783, PRMT6, THBS3, BAMBI, GRIN2B, EMSY, OTUD7B, JMJD1C, INSRR, SELENBP1, ZC3H11D, GAB2, TSEN15, LMO3, DAB1, AKR1A1, BEND5, GREM2,
LRP6, HECTD2, PRKAG1, CHTOP, NOX4, R-SPONDIN, CSRNP2, GFRA1, RNF214, LOC90806, MARCKSL1, ELAVL4, RBM4, ST6GALNAC5, SLC26A9, PHF21A, ZNF644, PDE3B, PLEKHS1, HRMT1L3, ANAPC15, PLPP3, MTX1, RBP3, H3-3A,
CLEC4D, LRP5, MNMIP1, CYP26A1, OPCML, RNF220, LAMC2, FCHSD2, DEDD, ASCL2, TEAD4, MGAT4C, GABARAPL1, CTNNA3, LOC163590, DDX6, PIK3C2A, SKIDA1, TCF7L2, EFNA4, USF1, DFFB, FAM76A, LMBR1L, NRAS,
MAB21L3, DCHS1, NECTIN1, LOC58486, MAGI3, NFIA, CRY2, DNAJC22, EHF, KCNA1
